# Microglial Cell White Matter Mouse

Organism: Mus musculus
Source: Enrichr library CellMarker 2024
Set type: marker genes of a cell type
Resource: http://bio-bigdata.hrbmu.edu.cn/CellMarker/

Genes (10):
Clec7a Cst7 Cx3cr1 Fth1 Itgax Lgals3 Rpl35 Rps11 Spp1 Lcp1
